# single

Organism: Homo sapiens
Source: Harmonizome dataset GeneRIF Biological Term Annotations
Set type: biological term
Association: gene-biological term associations from literature-supported statements describing functions of genes
Measurement: association by literature curation

Genes (2094):
ZNF24, CBR1, ARHGEF25, MCL1, HSD17B1, MUTYH, LGALS4, RNF7, MAOB, HES1, KCNJ5, PMCH, CCND2, HLA-B, WFS1, FUT4, STH, TKT, TMPRSS11A, SIX3, STXBP5L, PRM2, FMR1, MYB, CYP2F1,
SCN1A, REEP1, F2RL3, GDF5, PHF11, SERPINA1, TGFB1, INSIG2, HSPD1, SFTPB, MSH3, FANCA, CADM1, RASSF5, GRIA3, PFN1, LAG3, CHAT, SCEL, CXCL10, IL4R, GOSR2, HSD3B1, SMN1, CDH5,
ACVRL1, ACACA, PAX2, GABRG1, CNN1, EIF4A2, IL16, GRIK4, UBE2E2, PCNA, DDAH2, CST3, INS, RAD51C, HLA-DQB1, APEX1, F12, BSG, MSR1, CD101, PSORS1C1, NTF4, HP, EGF, KCNK18,
MYBPC3, SH2D1A, LIG1, DBH, SRP72, ANKK1, LCP1, EXT1, SHH, CHRNE, IFNL2, DTNBP1, CHRNB4, HPX, MIR608, PRDM9, PRSS36, FGB, LARS2, NGB, PNPO, CUBN, IGK, PKNOX1, HLA-A,
SEPTIN2, CDH1, DAPK1, ATP5PF, TNFSF15, NR1H3, IGF2, YWHAQ, FBXW7-AS1, COL1A1, KRIT1, MTRR, GP9, SLC22A1, SH2B1, CASP5, BEST1, ERCC4, OTUD5, CYP2S1, IL7R, METAP2, NLRP3, CYP1B1, TMEM106B,
WRN, CHEK1, BNC2, APOE, GM2AP1, NOTCH1, GH2, IRS4, PECAM1, CRHBP, AKAP9, MIR7-1, CA2, GRM1, CDA, ANAPC1, TRD, H1-5, CHRM3, IFNA2, IL9, MIR499A, CYP2E1, GIPC1, CYP3A7,
NEFL, IL13, YIPF4, C9orf72, HLA-DQA1, RAD9A, CAST, LMO2, SLC29A3, SHMT1, CCL2, LSP1, RETN, HOXD1, SLC22A5, P2RX7, SCAP, DYNLRB1, KIF17, LDLR, NLGN4X, ABCB11, SLC47A1, AGL, RAD51B,
GABBR1, F5, SORT1, SSTR2, GABPA, OXT, LILRB4, IFNL4, CSF2, BMP2, HBS1L, ESRRA, GSTM3, TKFC, HDAC1, CAMKMT, DRD3, ENAH, HMOX1, COL8A2, IDE, COL2A1, DLG3, ISL1, KRT81,
DIO2, IL20RB, GLO1, SERPING1, SFTPD, SLC30A8, GPR50, ABCA2, HSPA2, LIMK2, YWHAE, RPGRIP1L, PACRG, PARN, CDKN1A, IGFBP3, FUT1, ALOX5, MYLK, FADS1, MBD5, SLC39A6, MTNR1A, TGFBR1, HLA-DPA1,
HOXA@, RUNX1, AQP4, XRCC5, HERC2, NOD2, MAGEA12, AANAT, PTGER2, CHRNA7, NUCLEOLIN, MT-ND1, ERBB3, SLC15A4, APOBEC1, ARRB2, PPARG, FUT2, BCL2, RPTOR, CRYBG1, TWIST1, ALOX15, ANTXR1, MMP2,
CKAP4, G6PC1, ADGRG6, HFE, TPT1, PSMD10, SOX9, ERCC2, TRPM8, CARD9, ADAM33, FOSL1, TAC4, PCA3, KCTD7, BET1L, SULT1E1, SLC22A3, VWA2, DRD5, NNAT, BRSK1, KRAS, BIRC5, PROM1,
NPPB, KIR3DS1, ROPN1L, NPHP4, PNKP, PVALB, TMPRSS6, MIR196A2, ABCG2, SH3PXD2A, HK1, FPR1, XRCC4, CA1, SULT1A1, CASP8, IFI30, ADCY7, PTBP1, CHRNB2, DGCR8, NPBWR1, PPP3CC, CTLA4, CD177,
LRP2, CENPW, TPH1, MLH1, SORCS1, TNNI1, HTR3B, NRG1, ID3, RAP1B, TNFSF8, KCNMA1, ICAM1, ACYP2, SH3GLB1, APBB1, G6PC3, TP53, GIMAP5, MFN2, MIR137, EN1, AIRE, BARD1, MMS19,
TMC8, LTBP1, BLID, PLCH2, MIR219A1, CHI3L1, MIR21, UNC13A, ZFP36, PTTG1, MACROD1, NEGR1, GJD2, CYP7A1, CRYAB, CREBBP, CD28, HPRT1, PLAU, CAPG, NCF4, DUSP10, CHRNA5, MRTFA, AURKB,
TNFRSF10A, PSEN1, CDKN2B-AS1, RHO, ABCG5, TARDBP, GIP, GDF15, EGFR, ITGA2B, PAXIP1, PRKAG2, HELQ, ZBTB46, AHRR, OLFM4, MTARC1, KCNE1, NPAS2, IMPDH2, GSTT2, MAPK3, NKAPL, FLCN, ADAM19,
FLT1, PCBP1, CXCR4, MIR34C, ADAT3, CASC16, FCRL3, PLAUR, TERC, NME1, PDGFRA, POLK, FCGR2B, NAT1, GSTZ1, SCN9A, TPM1, PPP2R2B, PDGFD, ENG, KISS1, TXNRD2, KCNK2, RHOA, CD34,
FLNA, TRA, SLAMF1, GTF2H4, IGFL1, PHLDB1, SLC35C1, SGCE, CBLN2, SHC1, GSTP1, SOX8, LRRK2, CXCR5, PRKAB1, CELF1, IL1RAPL2, AFP, WT1, CYP17A1, GAST, FUT9, BRCA2, ADRA1A, PRKCH,
VDR, LSAMP, ATP7B, PPP2R5D, ZNF577, EPHX1, DIABLO, A2M, RAD1, POLL, PLIN1, SLC12A2, PIF1, CAV2, MAPK9, MIR133B, NPY5R, CD3G, FKBP5, NRF1, PAPPA, ESRRG, CTRC, CCNY, ECM1,
MDC1, PCSK1N, FTCDNL1, SLCO1A2, IGHE, CRP, PPA2, HSP90AB1, HTR1B, MYO7A, CYP27A1, NF1, SLC15A1, ARF6, TSSK4, UIMC1, CMC2, ACHE, ARL6IP5, PRRT2, CTNND2, CFTR, CYP2C19, CYP27B1, NOTCH4,
CHRNB3, SLC19A1, ACO1, SLC16A1, ACE, SHOX, F7, SEC13, PER2, PPARD, MLXIPL, CXCL1, SIAH2, ATXN3, TNFRSF9, FGG, CCM2, DAOA-AS1, TSHR, UGT2B10, HSPA1B, ACSM1, AKR1C3, TGM2, DRD4,
HSD11B2, HTR3A, TMEM47, ADCY6, IFNG, XRCC6, MCHR1, SNAR-E, MYC, TLR4, SLC2A5, GHSR, TCF7L2, SNRPA, AKR1C2, PROC, CADM3, CIZ1, FTO, TYMS, PARP1, NR2E3, SNCA, SUMO2, RAD50,
SMN2, CASP10, IL10, SDHD, TBC1D32, FOXJ1, PEX12, F2, BPI, MAP2K1, PEMT, ACADM, NTHL1, ADAM12, ADRA1B, NLGN1, TTN, GLG1, NANOS1, SLC5A2, PALLD, KCNB1, GNAT2, PON1, HLA-E,
MCAM, F2RL1, ORMDL3, KIF5A, KIF23, BGLAP, KHK, TIRAP, EHMT1, RNF114, HGSNAT, SRD5A2, INHBB, MTHFS, ERBB4, NGDN, BMP4, MAGT1, HLA-DMB, NGF, MIR16-1, CYP1A2, MATN1, YWHAG, ZBTB12,
DYNC1H1, KLK3, PDE4D, SCLT1, NEUROG1, MEIS2, SLC52A3, HIPK2, FANCG, SLC5A4, CASP9, UHRF1, COL6A3, NPR3, CYB561, TGM1, SLC46A2, OAS2, C1QA, ANXA11, TNFSF13B, ITGB1, DEFB1, IFITM5, HSPA9,
KL, NLRC4, AKR1B1, IGFBP2, CFHR1, WNT10A, TRPA1, ORM1, ACP5, HIVEP3, CLEC4A, HBB, GLRA1, OPN1LW, COL11A2, PIK3CA, THBD, LGALS3BP, SMPD1, GSR, PLA2G4C, LAMC1, RNASEL, SCN10A, SPINK5,
MC1R, NCSTN, DSPP, IL15RA, EPM2A, NCOA3, UGT2B15, GABRA2, BTNL2, SLC28A3, LMNA, XPC, IL1R2, ESR1, SSTR5, SRP14, TACR1, IGES, MTX1, REV1, PANX1, TGFBI, EEF2, IL17RA, PDLIM1,
TNFSF11, C2CD4B, PER1, PYCR1, POLB, ULK1, SLC18A2, ADCYAP1, HIF1A, CRYGD, PIGA, NTSR1, CHRNA6, CYP2W1, FOS, CBX5, GRB7, HLA-DRA, CPEB3, TDRP, LMX1B, SYNJ2, PSIP1, MYOG, PROX1,
CRHR2, KIR2DS2, IL12B, APBA2, TNFAIP8, CD226, CYBA, ITPKC, CTNNB1, TAS2R38, PITX3, CCR5, NR1I3, CYP1A1, ABCC3, AXIN2, CX3CR1, BCL2A1, RIOX2, ITGA2, HSP90AA2P, MTHFR, PAX4, GREM1, PHB1,
NLK, MMP9, TLR5, NTRK1, IL6, SLC5A7, CASQ1, MIR100HG, PCDH15, GABRA1, NOTCH2, IRF8, GMPR2, TREM2, GABRQ, ABCD1, NPHS2, SFTPC, FASN, F10, MYO1A, HS3ST1, LTF, KIR2DL4, CSE1L,
MIR184, SPNS1, IRF3, SCRIB, SOS2, SLC22A12, PAH, FGF10, RGS17, ARHGAP45, SNHG32, RECQL4, CYP7B1, OCLN, ICAM3, IL18R1, SOD2, KLF1, ADIPOR1, GCH1, IRF4, IFITM3, TBX21, MICA, CPB2,
GEMIN4, IFIH1, CLPTM1, MITF, CXCL12, TNRC6A, FGFR4, TMC1, TSPO, ST13, SP1, AMELX, LINGO1, CD44, CALB1, TPMT, CYP2D6, KCNQ2, SMAD6, ZEB2, PPARA, H3-3A, EDNRA, MBD4, LRPPRC,
FRMD4A, GAK, IL1B, TOP1, PLCE1, CYP26B1, RYK, CASR, GM2A, FCER2, TMPRSS2, HEMK2, HSP90AA1, CSF3R, HTL, WDR36, FOXP2, ELOVL1, DLG4, NIN, UBE2B, EMSY, CCL1, MPG, ACLY,
IL10RB, FBN3, CYP2C8, MAPT, TAP1, SLC22A8, HTR2A, POU2F1, TDP1, GSTM4, DNMT3B, KLC1, KLRG1, PLIN2, MPO, AKR1C1, DPYSL2, CYP2C9, MAGEA1, SMAD7, ADH7, SACK1H, ENPP1, WASL, MICB,
MAK, GATM, CARM1, SCA20, WNK1, ABCC1, IGLC1, PRKCZ, FCGR3A, PTPN2, GNS, CDK2, TPSAB1, CLPX, KEAP1, FGA, RPS6KB1, IL1A, CYP3A4, KIT, LGALS3, SLC22A9, CMA1, CLEC16A, OLR1,
THRB, FGFR2, BLK, IL1RN, STK39, CREM, THAP1, DDX5, PEX6, EPCAM, CNKSR3, CYP11B2, CORIN, THBS1, IAPP, G6PD, PNPLA6, PCSK2, ATF6, GHRH, NR3C2, ACTN4, PRDM7, FYRD1, STAT4,
GRIA1, MYO9B, ARHGAP44, SMUG1, ABCB4, TNFRSF18, S100A10, APC, TCL1A, SLC2A2, IHH, MIR26B, ALOX5AP, TCF4, RAD18, ARHGAP22, LBP, ARG1, CPT1B, DNM2, GSTA2, GRK6, SIRPA, MSX1, P2RX3,
GABRA4, ARRDC3, ADRB1, RPH3A, HTR2B, FOXL2, ELAC2, SLC6A3, MGMT, RGS4, P2RY2, FZD3, RRM2B, NHLH2, MAGEA3, SPP1, ACIN1, S100A1, GFPT1, PTPN1, AKT1, IL4, ANGPT2, GABRR1, SLC22A2,
EXO1, CXCR1, CHRND, CA6, MTOR, F13A1, TNXB, SNAP25, SLC24A5, IL12RB2, GALNT1, MBL2, GRIP1, MX1, H1-2, CAT, ZNF711, TRBV20-1, ADIPOQ, MAP1LC3A, DNASE1L3, CES2, CAMK2A, DRD1, EWSR1,
CCKBR, MAP3K4, CIT, LHB, CD47, INSIG1, SLC9A3, SLC26A9, RASGRP3, PNPLA3, FADS2, SETMAR, ADCY5, NLRP2, CARD8, KCNQ3, GRM3, TNFRSF17, DHX58, ANK2, PPP5C, C3, CYP2A6, KDM3A, GNAS,
ABCA4, HSPA5, FERMT3, CERKL, TLR7, COL5A1, SLX4, KMT2A, CYP24A1, GRIA2, HRAS, CSNK2A1, ANKH, PROSER1, OAS1, PSMD9, SELPLG, VPS35, IL21, CD33, BRAF, MBP, CNMD, OPCML, SHMT2,
CACNA1C, RMRP, SUMO4, CDC42, RXRA, CHIA, NUP214, NSF, COL25A1, JAK1, SLC2A9, ADCYAP1R1, CHMP4C, MSLN, ADH1B, CATSPER3, AIMP1, EZR, IGSF6, ERAP1, TET2, CYP2B6, ATRX, LPA, MIF,
AKR1D1, SIRT1, CHST14, TAGAP, RSF1, COMMD1, EYS, KIR3DL1, TLR8, BCL2L11, GH1, DROSHA, CUX1, OAS3, SGIP1, SORL1, IFNK, CA3, DRD2, L2HGDH, GBA1, SCGB1A1, APOL3, GALNT11, CRY2,
SEMA3F, PABPN1, PRRC2A, NLRP7, S100A4, PPP1R17, SRC, LIMK1, PNMT, XPA, MISP, NRGN, UGT1A6, H3-4, IRF7, BAZ2A, FHOD3, RET, HPS6, RB1, NRXN3, ENAM, BUB1, CAV1, ITGAM,
DGKH, TLR6, CHKB, DPP10, IRGM, PDGFC, EPHX2, CRY1, PRDX3, AASDHPPT, KCNQ1, NTNG1, TP63, S100A8, SCARB1, TRAF2, IL10RA, BACE1, VHL, BST2, TCN2, PROKR2, PDE6H, PRO2268, BMI1,
GC, PTH1R, SLC1A3, DAOA, CTCF, ITPR3, STAT3, IFNAR1, CYP21A2, ITGA5, CFH, NFKB2, BST1, ATXN2, DISC1, CRHR1, FTH1, IMPDH1, S100A11, GRB2, NPY1R, MTNR1B, ATP1A2, OPRM1, DCK,
LILRB1, GSTO1, NR3C1, CLCN1, ABCC6, HRG, UCP2, SPI1, CEP164, PLA2R1, SEC31A, IL2RB, PRDM16, HPSE, PLTP, ITLN1, GHR, LORICRIN, HPGDS, BABAM1, IVD, NRAS, H1-1, DNAH5, CCND1,
PTGIS, KRT74, SCNN1B, SERPINB3, PRKCA, GCG, STKLD1, CHRNA3, FLT4, DSP, SASS6, SLCO3A1, CSMD1, ABCA1, C1QC, TPO, TMPRSS9, MPC1, COMT, TP73, CHRNB1, CAPN5, HABP2, LRRFIP2, CCR2,
TERF1, RNASET2, CEBPA, KDR, GATA2, NEWENTRY, ICOSLG, RBP4, POU5F1, VCAN, SFRP2, GRIN2B, EARS2, KLF14, VPS13B, IGF2BP2, CGAS, BMP6, PADI4, RELN, RORC, AVP, FCGR2A, LOC728637, ARID5B,
SOX17, CACNA1E, OXTR, RIGI, NPPC, SLC10A2, DSG4, NFE2L2, GCM2, RBM5, MT-CO3, PDLIM5, LCT, MAGEA5P, ARVCF, FLNB, PTGFR, ERCC1, DICER1, PCTP, CD36, DNA2, FFAR2, AGO2, SMAD3,
RRM1, TGFBR2, UGT1A1, AKAP10, PRPH2, RO60, FBLN2, PDCD1, PAX9, FABP2, MAGEA4, ERCC5, MIR335, GRB10, TKTL1, CD4, PKD1, FBXO11, MIR325, CNTN2, TRPV1, DHFR, BMAL1, IL12A, CPT2,
AGT, CCN2, CISD2, IFNL3, STRN3, GSK3B, STING1, CLPP, FOLR2, PAFAH1B1, NUDT1, H1-3, MIR196A1, NOS3, PAX3, DYNC2H1, TRG, CHRNA4, MECOM, CFI, HBFQTL4, COLQ, UGT2B17, PRKN, SERPINA4,
ALDH2, CATSPER4, SRD5A1, MTTP, CD209, LUM, EIF2B5, MMP13, CD59, ITGB3, MS4A4A, SLC2A1, KCNJ3, CLU, CTXN3, MZF1, ATP7A, CHEK2, TNRC6B, FOXC2, LPIN1, STK4, PAX6, IL19, UCP1,
ITGB2, MPL, OPA1, ATP1A3, APOH, NDUFV2, CGB5, MIR146A, COL1A2, IL27, SLC1A1, CA9, COL7A1, STEAP4, GAB2, FBLN1, GRK5, CD55, ACSL4, MUC5AC, PTPN11, VKORC1, RAP2A, GEMIN2, ALAD,
PTCH1, TNIP1, TERF2, FOXP3, CKM, ANGPT1, MET, ETS1, UBE3A, MAGEA6, AQP2, SLC24A2, NCAM1, CYP3A5, KIR2DL2, CLCA2, SULT1A3, IDDM17, RPS19, CREB1, RAD52, TNFRSF1A, CYP19A1, HLA-C, TMEM216,
LPAL2, ERAP2, LOXL1, PCK1, PHLDB2, HDAC3, RARB, IRS2, TRPV4, IL5, IQGAP1, DMD, CDKAL1, F2R, IL6R, PEX7, SLC4A1, DIRAS2, CFHR4, IL1R1, SAG, MTARC2, CDK5R1, GLUD2, TSC1,
NR5A1, GSTA4, PDYN, AQP1, ME1, INHBC, ADRA2A, FEN1, MIR206, CALM1, APOB, ARC, PRLR, MMP12, CCL3L1, CXCR2, FDPS, CASP1, FAAH, CCS, COL6A5, HNMT, BDNF, DCUN1D1, AHR,
LY75, IRF6, NOS2, F11R, CD40, GNPTAB, MYD88, CEBPD, UGT1A9, MTR, IRS1, SYNE1, NFKBIA, DDR1, GRIK3, IKBKG, TLR2, APOA4, FLT3LG, TREM1, SHBG, TAB2, PSEN2, CASP7, KCNE4,
FGD4, PHEX, XPO5, CILP, OPTN, UTS2B, SLC22A4, SLC1A2, INVS, PICALM, IRAK3, STS, BCO1, ACE2, LTB, KNG1, LRP5, GRIN2A, TBX6, CDNF, CAMK2D, NBEA, OPRL1, SAT1, HCP5,
HLA-G, NR1H2, CPSF6, CRH, PTPRJ, CKB, MIR7-2, KCNMB1, F11, NLRP1, GABRE, MERTK, CLCN5, KCNN3, STUB1, FAM20A, LAMA2, CDKN1B, MACC1, MFRP, TERT, APOC3, SYVN1, BCL10, C1QTNF5,
SFTPA1, STAT6, CALCR, KCNH2, ADH4, DNAAF4, TIMP3, SLC26A3, TPH2, TES, PMM2, CACNA1S, GSTA5, UHRF2, GYPA, LPIN2, STAT1, HGF, AOC1, FSHR, ECE1, MTHFD1L, SDHB, STAT5B, UCP3,
PDE11A, EDN1, PRCP, FGFR1, AQP5, CETP, MS4A2, TOX3, RXRG, F8, MRE11, HNRNPU, TNFAIP3, RPE65, KLF5, TOR1A, TAC1, HLA-DQA2, RORA, APOM, TAS2R13, PIP5K1C, FUS, HNF1A, PTH,
IFNW1, P2RY12, MCM8, PDK3, GSTM1, FYN, UTP20, ALDH7A1, PSORS1C2, STX1A, UBD, CD40LG, VWF, BIRC2, POLG, HSPB1, IRAK1, DUS2, CD14, IL33, FHL1, DOCK8, RGS2, TNF, ATF3,
CD276, TRMU, ZNF699, RASGRF1, DUSP6, PIK3CG, NR5A2, VCL, GP1BA, PML, CACNA2D2, MYH9, CHIT1, BCL2L14, HSD17B2, AVPR2, SCN5A, CYP2R1, MIR140, BRIP1, GAA, NKX2-3, ARCN1, PTEN, APOBEC3A,
ADRA2B, XRCC3, MAP3K1, CCL5, UBC, CAPN10, PLCZ1, TP53BP1, VCP, PTGER4, TF, PSMB8, ATR, MMP3, SELP, ACVR1, RMST, NTRK2, IL2RA, MAFB, SLC45A2, ABO, RP1, PAPPA2, PHF21A,
MT2A, TECTB, LILRB2, CDKN2B, ADAM10, FSCN1, GCLC, CGB3, POMC, NPC1L1, EIF2S1, ALK, RBL1, GAL, PTPRS, PANX3, ESR2, LDLRAP1, RAD51, TNFRSF11B, EGR1, NF2, GLIS3, TREML3P, USP48,
AGTR1, KLK10, NDP, PRKCB, ADTRP, HTR1A, CXCL8, PDE6A, WDR1, MAPK14, MAP2K4, ELN, FABP4, MTAP, HLA-DPB1, ATP13A2, PRNP, INSR, TAC3, DEFB4A, LGALS9, XDH, LEP, VDAC1, APOC4,
HDAC2, HMGCR, ABCC2, IFNGR1, GRM8, ASTN2, PDCD6, APOBEC3C, PARK7, CASP3, TBXA2R, GRN, IFNGR2, GAD1, TG, LIPC, XRCC2, FN1, MAP2K5, MAOA, SRP9, ZBTB17, MIR26A1, SERPINE1, JAK2,
IL23R, SREBF1, HLA-DMA, CCR3, POLI, UTF1, FBN1, FMO3, NBN, HHEX, UTS2, MGLL, GAS6, HMGB1, FLT3, ATP1A1, GHRL, DEFB103A, BANF1, THBS2, MIR7-3, NCR2, ADRB2, HOXB5, HLA-DRB1,
LRP6, MINK1, MECP2, HMOX2, NPY2R, ADAMTS13, IFNA1, ABCC4, TNNT2, CD244, FCER1A, TRAF1, G6PC2, PTHLH, NOS1, CD19, CHRM2, PTGDS, TLL1, PUM1, PDCD10, P2RY1, ATP5F1A, ALOX12, AURKA,
RECQL5, KAT2A, FGF14, MC4R, PARK10, SFTPA2, PSMB5, USH2A, MIP, PMS2, OGG1, TJP1, FCN1, IL17F, NFKB1, CD320, PRDM1, SLC23A2, HOMEZ, RAD51D, APOC2, UTS2R, LAMB3, HOXD@, MAN2B1,
RASSF4, ABCG8, SAA1, ATP6AP2, DEFA5, HSPA4, HSD11B1, AGER, SALL4, SLC12A7, UNG, NPR2, XRCC1, ALCAM, PTGES2, VAX2, NTM, TBC1D1, ZDHHC8, HRNR, CHRM1, MDM2, FCGRT, BHMT, SGK1,
ATP6V0A4, ARMS2, AHSG, IL17A, ATM, CD1D, RAP1A, KCNE5, CLPS, BMP7, FOLR1, CIITA, MYOC, AGTRAP, ME2, FOLR3, DDIT3, KAT8, ICOS, KIF1B, PRKAR1A, DLX6, SOD3, OXCT1, L1RE1,
KARS1, SLC16A4, KCNJ6, DHCR7, DNASE1, ERBB2, KCNK3, TNFSF10, HBA2, NEDD4, MTERF1, EDNRB, TULP1, IFITM2, SLCO1B1, MYH6, ABCB1, PPARGC1A, APP, IL3, FAS, INSRR, OPN1MW, ICAM4, TNFRSF13B,
HTT, HNF4A, B2M, CNBP, CCNE1, CGA, ARX, CDKN2A, CCL26, SLC6A4, MAPK1, FGFR3, GALR1, ERCC6, BUB1B, NEIL1, SMAD2, SLC7A9, POT1, DNMT3A, MMP20, PBX1, CHD1, LPL, CHGB,
MSH2, TLR3, CD3D, SLC6A9, ASIP, CD6, SOD1, KCNH5, NEB, GRIN1, SMARCB1, PACS1, RGS7, TYK2, IRF1, TPST1, TIMP1, WAS, GPR174, FANCD2, SLC23A1, RUNX3, SLC26A4, AGRP, HMGB2,
HNF4G, ATP6V1B1, OPRK1, IRF5, MEFV, MYOD1, NAT2, XCL1, STK11, CAV3, SPP2, KCNJ11, PGR, RPA1, IGF1R, PTCSC3, XIAP, HNF1B, DPP4, CDC73, SREBF2, IGF2R, LBX1, MIR149, UGT1A,
ELOVL4, TBX1, FOXE1, SLC6A14, LCAT, AMER1, JUN, MT-TL1, HGD, MIR27A, HERC1, MIR223, TNFRSF1B, SOCS1, RHCE, GABRB2, SELL, IPCEF1, SLCO2B1, SEMA3A, ALDH1L2, GPX4, CISH, MIR31, NPHS1,
TLR10, TECTA, TRB, MIR155, GZMB, CBS, CD24, GGCX, TNNI3, KCNJ2, IL18, SCN4A, APLNR, ITPA, CD46, POLE, HUS1, BAP1, SLC28A2, ANO3, HNRNPC, MCF2L, TLR9, C2CD4A, ITGAL,
NQO1, ADM, HLX, UGT2B7, LEPR, ANXA2, PIK3R1, LGALS2, MMP8, IGF1, MUC1, VEGFA, DKK1, MPDZ, IMPA2, TAL1, TAP2, KIF1A, ADORA2A, IL15, PCLO, NCF2, BTK, HBBP1, AS3MT,
AMELY, CALR, NTSR2, C5, PIP4K2A, CSH1, RYR1, CCL4L1, TFAP2A, APOBEC3G, PAK1, TLR1, UGT1A4, SLC29A1, POLN, HMGA2, TCIRG1, RNASEH2B, AR, SERPINC1, TREX1, HTRA1, NPY, BCL11A, GSTT1,
GRIK2, CLOCK, CNR1, ERCC3, GCK, APOA5, SKAP1, TIMP2, KLRK1, TP53BP2, PRM1, BRCA1, PTPN22, NR4A2, CYP2A13, CR1, SULF2, NR1I2, PARK16, RPS6KA6, GCKR, IL23A, TFPI, JAG1, ZFAT,
CLCA1, POLQ, SLC16A2, GLDC, PBRM1, DAZL, TNFRSF11A, GPX1, SELENOP, SUMO1, CCL4L2, CCL11, ITLN2, HCN2, MEOX1, PCGF2, ALPK1, ACAT1, ORM2, CD1A, CYP4F2, NMNAT1, APOA1, EP300, MT-CO1,
TIPARP, RBBP8, DDR2, IKZF1, PIAS3, PCSK9, SHANK3, GJB2, DDC, CLEC6A, TRMT2A, GFPT2, PTGER3, IGFBP5, PRL, PIAS1, SVIP, LAIR1, AKTIP, LMX1A, CYP8B1, TNFAIP2, OCA2, CFLAR, TSLP,
CHDH, SOX2, NOS1AP, ZNF469, C1QB, SERPINB2, RAD23B, PTGS2, LTA, APOC1, MMP1, TNFSF4, CENPA, IL13RA2, MAGEA2, CLPTM1L, IL2, GDNF, SLC26A2
